Organism: Gallus gallus
Source: Gene Ontology annotations
Aspect: molecular function
Evidence codes: IBA biological aspect of ancestor; IEA electronic annotation

Genes annotated directly (1):
- PDGFRB: enables, IBA; IEA

GO term: platelet-derived growth factor beta-receptor activity
Combining with platelet-derived growth factor isoform PDGF-BB or PDGF-AB to initiate a change in cell activity.
Identifier: GO:0005019
Synonyms: PDGF beta-receptor activity
Parent terms: is a platelet-derived growth factor receptor activity
